Naive CD8+ T cell, Rectum
Homo sapiens, CellMarker 2.0

Papers: Single-Cell Transcriptional Survey of Ileal-Anal Pouch Immune Cells From Ulcerative Colitis Patients. Gastroenterology 2020 (PMID 33359089)
Tissue: Rectum
Condition: normal

Marker genes (1):
- IL2 (interleukin 2): experiment (PMID 33359089)
